Organism: Homo sapiens
Source: Enrichr library DisGeNET
Set type: genes associated with a disease
Resource: https://www.disgenet.org

Genes (20):
COMT, GRIN2D, GCLM, GRM2, AKT1, APOE, DPYSL2, CNR1, BDNF, GSTP1, HTR2A, SIRT1, HPGDS, HTR6, DTNBP1, CALR, DRP2, ESR1, HTR1A, NRG1

Set: Shared Paranoid Disorder
